GO term: ribonucleoside-diphosphate reductase activity, glutaredoxin disulfide as acceptor
Species: Macaca mulatta
Database: Gene Ontology annotations
Description: Catalysis of the reaction: 2'-deoxyribonucleoside diphosphate + glutaredoxin disulfide + H2O = ribonucleoside diphosphate + glutaredoxin.
Identifier: GO:0036175
Parent terms: is a ribonucleoside-diphosphate reductase activity
Aspect: molecular function
Evidence codes: IEA electronic annotation

Genes annotated directly (1):
- RRM1 (ribonucleotide reductase catalytic subunit M1): contributes to, IEA
